Gene set: erythromycin
Species: Homo sapiens
Database: Harmonizome dataset GeneRIF Biological Term Annotations
Description: Any of several wide-spectrum macrolide antibiotics obtained from actinomycete Saccharopolyspora erythraea (formerly known as Streptomyces erythraeus). (Chemical Entities of Biological Interest Ontology, CHEBI_48923)
Set type: biological term
Association: gene-biological term associations from literature-supported statements describing functions of genes
Measurement: association by literature curation

Genes (11):
- ABCC2 (ATP binding cassette subfamily C member 2)
- BAX (BCL2 associated X, apoptosis regulator)
- CDKN1A (cyclin dependent kinase inhibitor 1A)
- CXCL8 (C-X-C motif chemokine ligand 8)
- CYP3A4 (cytochrome P450 family 3 subfamily A member 4)
- GCLC (glutamate-cysteine ligase catalytic subunit)
- HPSE (heparanase)
- KCNH2 (potassium voltage-gated channel subfamily H member 2)
- MLNR (motilin receptor)
- MYC (MYC proto-oncogene, bHLH transcription factor)
- TGFB1 (transforming growth factor beta 1)
